Organism: Homo sapiens
Source: RegNetwork

Targets (2):
MSLN EGR1

Regulator: NAB1 (NGFI-A binding protein 1)
